GO term: presynaptic intermediate filament cytoskeleton
Species: Canis lupus familiaris
Database: Gene Ontology annotations
Description: The intermediate filament cytoskeleton that is part of a presynapse.
Identifier: GO:0099182
Parent terms: is a intermediate filament cytoskeleton; is a presynaptic cytoskeleton
Aspect: cellular component
Evidence codes: IEA electronic annotation

Genes annotated directly (2):
- NEFL (neurofilament light chain): is active in, IEA
- RAD51 (RAD51 recombinase): is active in, IEA
